GO term: dipeptide transmembrane transporter activity
Species: Macaca mulatta
Database: Gene Ontology annotations
Description: Enables the transfer of a dipeptide from one side of a membrane to the other. A dipeptide is a combination of two amino acids linked together by a peptide (-CO-NH-) bond.
Identifier: GO:0071916
Parent terms: is a oligopeptide transmembrane transporter activity
Child terms with annotated genes: dipeptide uniporter activity (1)
Aspect: molecular function
Evidence codes: IBA biological aspect of ancestor; IEA electronic annotation

Genes annotated directly (4):
- SLC15A4 (solute carrier family 15 member 4): enables, IBA; IEA
- SLC15A2 (solute carrier family 15 member 2): enables, IEA; IBA
- SLC15A3 (solute carrier family 15 member 3): enables, IBA; IEA
- SLC15A1 (solute carrier family 15 member 1): enables, IEA; IBA

Further genes annotated to more specific terms (1):
- MFSD1 (major facilitator superfamily domain containing 1)
